Organism: Danio rerio
Source: Alliance of Genome Resources disease annotations
Evidence codes: IEA electronic annotation

Associated genes (2):
- stim1a (stromal interaction molecule 1a): implicated via orthology, IEA based on STIM1 (Hsa)
- stim1b (stromal interaction molecule 1b): implicated via orthology, IEA based on STIM1 (Hsa)

Disease: immunodeficiency 10
A T cell and NK cell immunodeficiency characterized by onset in childhood of recurrent infections due to defective T- and NK-cell function that has material basis in homozygous mutation in the STIM1 gene on chromosome 11p15.4.
Identifier: DOID:0111970
Synonyms: CID due to STIM1 deficiency; combined immunodeficiency due to STIM1 deficiency; IMD10; Immune Dysfunction with T-Cell Inactivation due to Calcium Entry Defect 2; STIM1 deficiency
Parent terms: is a autosomal recessive disease; is a T cell and NK cell immunodeficiency; is a severe combined immunodeficiency
